# Increased level of propylene glycol in blood

Organism: Homo sapiens
Source: Human Phenotype Ontology gene annotations

An increase in the level of propylene glycol in the blood.

Genes with this phenotype in their diseases (1):
- KRT18 (keratin 18): cirrhosis, familial (OMIM:215600)

Identifier: HP:0410069
Synonyms: Increased level of propane-1,2-diol in blood
Parent terms: is a Abnormal circulating metabolite concentration
